# Cheese intake 1408

Organism: Homo sapiens
Source: Enrichr library UK Biobank GWAS v1
Set type: genes mapped to variants associated with a trait
Resource: https://www.ukbiobank.ac.uk/tag/gwas/

Genes (51):
- CHCHD3 (coiled-coil-helix-coiled-coil-helix domain containing 3)
- ATAD2B (ATPase family AAA domain containing 2B)
- TNKS (tankyrase)
- EP300 (EP300 lysine acetyltransferase)
- SLC37A2 (solute carrier family 37 member 2)
- MSRA (methionine sulfoxide reductase A)
- MCRS1 (microspherule protein 1)
- PRSS58 (serine protease 58)
- YPEL4 (yippee like 4)
- XKR6 (XK related 6)
- GNPDA2 (glucosamine-6-phosphate deaminase 2)
- HOXB6 (homeobox B6)
- CYP2D6 (cytochrome P450 family 2 subfamily D member 6 (gene/pseudogene))
- RBFOX1 (RNA binding fox-1 homolog 1)
- FLRT1 (fibronectin leucine rich transmembrane protein 1)
- ABCB9 (ATP binding cassette subfamily B member 9)
- BLK (BLK proto-oncogene, Src family tyrosine kinase)
- MAPT (microtubule associated protein tau)
- CLNS1A (chloride nucleotide-sensitive channel 1A)
- MFHAS1 (multifunctional ROCO family signaling regulator 1)
- NCOR2 (nuclear receptor corepressor 2)
- ARL17A (ARF like GTPase 17A)
- FBXL16 (F-box and leucine rich repeat protein 16)
- PCDH17 (protocadherin 17)
- PRIM2 (DNA primase subunit 2)
- GH2 (growth hormone 2)
- ANTXR2 (ANTXR cell adhesion molecule 2)
- TLDC2 (TBC/LysM-associated domain containing 2)
- MKRN1 (makorin ring finger protein 1)
- HSD17B12 (hydroxysteroid 17-beta dehydrogenase 12)
- KANSL1 (KAT8 regulatory NSL complex subunit 1)
- MTRNR2L9 (MT-RNR2 like 9 (pseudogene))
- SYT1 (synaptotagmin 1)
- CAMKMT (calmodulin-lysine N-methyltransferase)
- DESI1 (desumoylating isopeptidase 1)
- NEK1 (NIMA related kinase 1)
- KHDRBS2 (KH RNA binding domain containing, signal transduction associated 2)
- RNF144B (ring finger protein 144B)
- MAP2K5 (mitogen-activated protein kinase kinase 5)
- SPATS2 (spermatogenesis associated serine rich 2)
- BBX (BBX high mobility group box domain containing)
- NPC1 (NPC intracellular cholesterol transporter 1)
- IP6K1 (inositol hexakisphosphate kinase 1)
- XXYLT1 (xyloside xylosyltransferase 1)
- RGS17 (regulator of G protein signaling 17)
- CLN3 (CLN3 lysosomal/endosomal transmembrane protein, battenin)
- SIX3 (SIX homeobox 3)
- SLC39A8 (solute carrier family 39 member 8)
- LRFN5 (leucine rich repeat and fibronectin type III domain containing 5)
- AJAP1 (adherens junctions associated protein 1)
- SOX7 (SRY-box transcription factor 7)
